Organism: Xenopus laevis
Source: Gene Ontology annotations
Aspect: molecular function
Evidence codes: ISS sequence or structural similarity

Genes annotated directly (1):
- meaf6.S (MYST/Esa1-associated factor 6 S homeolog): contributes to, ISS

GO term: histone H4K8 acetyltransferase activity
Catalysis of the reaction: acetyl-CoA + histone H4 L-lysine (position 8) = CoA + histone H4 N6-acetyl-L-lysine (position 8).
Identifier: GO:0043996
Synonyms: histone acetylase activity (H4-K8 specific); histone acetyltransferase activity (H4-K8 specific); histone lysine N-acetyltransferase activity (H4-K8 specific)
Parent terms: is a histone H4 acetyltransferase activity
